Organism: Rattus norvegicus
Source: Wikipathways, Enrichment Map gene sets

Genes (57):
- Akt1 (AKT serine/threonine kinase 1)
- Braf (B-Raf proto-oncogene, serine/threonine kinase)
- Brca1 (BRCA1, DNA repair associated)
- Ccnd1 (cyclin D1)
- Ccnh (cyclin H)
- Cdk7 (cyclin-dependent kinase 7)
- Chuk (component of inhibitor of nuclear factor kappa B kinase complex)
- Crebbp (CREB binding lysine acetyltransferase)
- Elk1 (ETS transcription factor ELK1)
- Ercc2 (ERCC excision repair 2, TFIIH core complex helicase subunit)
- Ercc3 (ERCC excision repair 3, TFIIH core complex helicase subunit)
- Esr1 (estrogen receptor 1)
- Fos (Fos proto-oncogene, AP-1 transcription factor subunit)
- Gnb1 (G protein subunit beta 1)
- Gngt1 (G protein subunit gamma transducin 1)
- Gper1 (G protein-coupled estrogen receptor 1)
- Grb2 (growth factor receptor bound protein 2)
- Gtf2b (general transcription factor IIB)
- Gtf2e1 (general transcription factor IIE subunit 1)
- Gtf2e2 (general transcription factor IIE subunit 2)
- Gtf2f2 (general transcription factor IIF subunit 2)
- Gtf2h2 (general transcription factor IIH subunit 2)
- Gtf2h3 (general transcription factor IIH subunit 3)
- Gtf2h4 (general transcription factor 2H subunit 4)
- Hdac1 (histone deacetylase 1)
- Hdac2 (histone deacetylase 2)
- Hdac3 (histone deacetylase 3)
- Hdac5 (histone deacetylase 5)
- Hras (HRas proto-oncogene, GTPase)
- Ikbkb (inhibitor of nuclear factor kappa B kinase subunit beta)
- Ilk (integrin-linked kinase)
- Jun (Jun proto-oncogene, AP-1 transcription factor subunit)
- Map2k1 (mitogen activated protein kinase kinase 1)
- Mapk1 (mitogen activated protein kinase 1)
- Mapk14 (mitogen activated protein kinase 14)
- Mapk9 (mitogen-activated protein kinase 9)
- Mnat1 (MNAT1 component of CDK activating kinase)
- Nfkb1 (nuclear factor kappa B subunit 1)
- Polr2a (RNA polymerase II subunit A)
- Polr2b (RNA polymerase II subunit B)
- Polr2c (RNA polymerase II subunit C)
- Polr2f (RNA polymerase II, I and III subunit F)
- Polr2g (RNA polymerase II subunit G)
- Polr2h (RNA polymerase II, I and III subunit H)
- Polr2i (RNA polymerase II subunit I)
- Polr2j (RNA polymerase II subunit J)
- Prkaca (protein kinase cAMP-activated catalytic subunit alpha)
- Shc2 (SHC adaptor protein 2)
- Sos1 (SOS Ras/Rac guanine nucleotide exchange factor 1)
- Src (SRC proto-oncogene, non-receptor tyrosine kinase)
- Taf12 (TATA-box binding protein associated factor 12)
- Taf13 (TATA-box binding protein associated factor 13)
- Taf5 (TATA-box binding protein associated factor 5)
- Taf6 (TATA-box binding protein associated factor 6)
- Taf7 (TATA-box binding protein associated factor 7)
- Taf9 (TATA-box binding protein associated factor 9)
- Tbp (TATA box binding protein)

Pathway: Estrogen signaling
Identifier: WP1279
